iron import into the mitochondrion
Xenopus laevis, Gene Ontology annotations

The process in which iron is transported from the cytosol into the mitochondrial matrix.

Identifier: GO:0048250
Synonyms: mitochondrial iron cation transmembrane transport; mitochondrial iron transport
Parent terms: is a iron ion transmembrane transport
Aspect: biological process
Evidence codes: IEA electronic annotation

Genes annotated directly (2):
- slc25a37.L (solute carrier family 25 (mitochondrial iron transporter), member 37 L homeolog): acts upstream of or within, IEA
- slc25a37.S (solute carrier family 25 (mitochondrial iron transporter), member 37 S homeolog): acts upstream of or within, IEA
